Organism: Candida dubliniensis CD36
Source: Gene Ontology annotations
Aspect: cellular component
Evidence codes: IEA electronic annotation

Genes annotated directly (2):
- APE2 (metallo-aminopeptidase): part of, IEA
- LKH1 (bifunctional aminopeptidase/epoxide hydrolase): part of, IEA

GO term: NVT complex
A protein complex that is capable of contributing to protein localization by the NVT pathway. In fission yeast, the Nvt complex consists of Ape2, Lap2 and Nbr1.
Identifier: GO:0061957
Parent terms: is a protein-containing complex
